Organism: Drosophila melanogaster
Source: FlyEnrichr library GO Biological Process 2018
Set type: genes annotated to a Gene Ontology biological process

Genes (20):
Inx3 ninaB Fic ninaC ninaE Xport-A Sh ogre rdgB CarT Sdc dlp Trpgamma ninaD Gprk1 ninaA cac trp trpl PIP5K59B

Set: detection of visible light (GO:0009584)
